Phenotype: abnormal sperm head morphology
Species: Mus musculus
Database: Mouse Genome Informatics, Mammalian Phenotype annotations of single-gene genotypes
Description: any structural anomaly of the head segment of the sperm cell which contains the nucleus with densely coiled chromatin fibers, and is surrounded anteriorly by the acrosome which contains enzymes used for penetrating the female egg
Identifier: MP:0009230
Synonyms: sperm head defects
Parent terms: is a teratozoospermia
Child terms with annotated genes: abnormal acrosome morphology (161); abnormal sperm nucleus morphology (62); enlarged sperm head (10); absent sperm head (28); small sperm head (12); abnormal acroplaxome morphology (8); multi-headed sperm (4)

Genes whose perturbation gives this phenotype (168):
- Actl7b: Actl7b<tm1(KOMP)Vlcg>/Actl7b<tm1(KOMP)Vlcg> PMID:36617158
- Adad2: Adad2<em1Osb>/Adad2<em1Osb> PMID:36698249
- Adgb: Adgb<tm1d(KOMP)Wtsi>/Adgb<tm1d(KOMP)Wtsi> PMID:35700329
- Agbl5: Agbl5<tm1.2Ics>/Agbl5<tm1.2Ics> PMID:30635446
- Agpat3: Agpat3<tm1a(EUCOMM)Wtsi>/Agpat3<tm1a(EUCOMM)Wtsi> PMID:28578315
- Ahr: Ahr<tm1.2Arte>/Ahr<tm1.2Arte> PMID:24174576
- Ak7: Ak7<Tg(tetO-Hmox1)67Sami>/Ak7<Tg(tetO-Hmox1)67Sami> PMID:18776131
- Ankrd31: Ankrd31<em1Flor>/Ankrd31<em1Flor> PMID:34820371; Ankrd31<em2Flor>/Ankrd31<em2Flor> PMID:34820371; Ankrd31<em3Flor>/Ankrd31<em3Flor> PMID:34820371
- Arl2bp: Arl2bp<em1Visu>/Arl2bp<em1Visu> PMID:31425546
- Arsa: Arsa<tm1Gie>/Arsa<tm1Gie> PMID:21965315
- Aurkc: Aurkc<tm1Lex>/Aurkc<tm1Lex> PMID:17192404
- Axdnd1: Axdnd1<em1Ktmr>/Axdnd1<em1Ktmr> PMID:35386379
- Baz1a: Baz1a<tm1.1Sky>/Baz1a<tm1.1Sky> PMID:24244200
- Bmi1 (Bmi1 proto-oncogene, polycomb ring finger): Bmi1<tm1Brn>/Bmi1<tm1Brn> PMID:29559852
- Brd7: Brd7<tm1.2Ligy>/Brd7<tm1.2Ligy> PMID:26878912
- Brdt: Brdt<tm1Djw>/Brdt<tm1Djw> PMID:17728347
- Brwd1: Brwd1<repro5>/Brwd1<repro5> PMID:18353305
- Bscl2: Bscl2<tm1.2Gliu>/Bscl2<tm1.2Gliu> PMID:24778225
- Camk4: Camk4<tm1Arm>/Camk4<tm1Arm> PMID:10932193
- Capza3: Capza3<repro32>/Capza3<repro32>
- Ccdc146 (coiled-coil domain containing 146): Ccdc146<em1Cya>/Ccdc146<em1Cya> PMID:38038747
- Ccdc157: Ccdc157<em1Ymxi>/Ccdc157<em1Ymxi> PMID:38509755; Ccdc157<em1Ymxi>/Ccdc157<+> PMID:38509755
- Ccdc181: Ccdc181<em1Qsh>/Ccdc181<em1Qsh> PMID:39245650
- Ccdc183 (coiled-coil domain containing 183): Ccdc183<em1Osb>/Ccdc183<em1Osb> PMID:37882665
- Ccdc188: Ccdc188<em1Osb>/Ccdc188<em1Osb> PMID:39292630
- Ccdc28a: Ccdc28a<em1Lwa>/Ccdc28a<em1Lwa> PMID:38597936
- Ccdc38: Ccdc38<em1Cya>/Ccdc38<em1Cya> PMID:35587122
- Ccdc42: Ccdc42<tm1(KOMP)Vlcg>/Ccdc42<tm1(KOMP)Vlcg> PMID:26945718
- Ccdc62: Ccdc62<repro29>/Ccdc62<repro29> PMID:28339613; Ccdc62<em1Jxia>/Ccdc62<em1Jxia> PMID:28339613
- Ccdc63: Ccdc63<em1Osb>/Ccdc63<em1Osb> PMID:26501274
- Ccdc87: Ccdc87<tm1(KOMP)Vlcg>/Ccdc87<tm1(KOMP)Vlcg> PMID:29733332
- Ccin: Ccin<em2Gpt>/Ccin<em2Gpt> PMID:35793634
- Cd59b: Cd59b<tm1Jha>/Cd59b<tm1Jha> PMID:16272280
- Cdc14a: Cdc14a<em1Jgao>/Cdc14a<em1Jgao> PMID:32679235
- Cdk16: Cdk16<tm1.2Stge>/Cdk16<tm1.2Stge> PMID:22184064
- Cep72: Cep72<em1Lmgg>/Cep72<em1Lmgg> PMID:36277211
- Cep78: Cep78<em2Gpt>/Cep78<em2Gpt> PMID:36206347; Cep78<em1Xjg>/Cep78<em1Xjg> PMID:36756949
- Cetn1: Cetn1<tm1.1Wbae>/Cetn1<tm1.1Wbae> PMID:23641067
- Cfap119: Cfap119<em1Gaof>/Cfap119<em1Gaof> PMID:37601242
- Cfap157: Cfap157<tm1d(EUCOMM)Hmgu>/Cfap157<tm1d(EUCOMM)Hmgu> PMID:27965440; Cfap157<tm1b(EUCOMM)Hmgu>/Cfap157<tm1b(EUCOMM)Hmgu> PMID:27965440
- Cfap43: Cfap43<em1Pfr>/Cfap43<em1Pfr> PMID:29449551
- Cfap53: Cfap53<em1Cya>/Cfap53<em1Cya> PMID:34124066
- Cfap65: Cfap65<em1Yqt>/Cfap65<em1Yqt> PMID:34231842
- Cfap69: Cfap69<em1Fzh>/Cfap69<em1Fzh> PMID:30415212; Cfap69<tm1b(KOMP)Wtsi>/Cfap69<tm1b(KOMP)Wtsi> PMID:29606301
- Cib4: Cib4<em1Osb>/Cib4<em1Osb> PMID:32430498
- Clip1: Clip1<tm1Gal>/Clip1<tm1Gal> PMID:16230537
- Cmtm4: Cmtm4<em1Wlh>/Cmtm4<em1Wlh> PMID:30867229
- Cnot7: Cnot7<tm1Tno>/Cnot7<tm1Tno> PMID:15107851
- Cox7b2: Cox7b2<em1Smtb>/Cox7b2<em1Smtb> PMID:34326397
- Csnk2a2: Csnk2a2<tm1Dcs>/Csnk2a2<tm1Dcs> PMID:10471512
- Cul4a (cullin 4A): Cul4a<tm1.2Pra>/Cul4a<tm1.2Pra> PMID:21291880
- Cylc1: Cylc1<em1Chnsr>/Y PMID:38573307; Cylc1<em2Chnsr>/Y PMID:38573307
- Dcaf17: Dcaf17<tm1.1Assi>/Dcaf17<tm1.1Assi> PMID:29907856
- Dcaf8: Dcaf8<em1Rbren>/Dcaf8<em1Rbren> PMID:33730447
- Dcun1d1: Dcun1d1<Gt(RRR261)Byg>/Dcun1d1<Gt(RRR261)Byg> PMID:30653527
- Dlec1: Dlec1<em1Yogo>/Dlec1<em1Yogo> PMID:33144677
- Dnah2: Dnah2<em1(IMPC)Tcp>/Dnah2<em1(IMPC)Tcp> PMID:33968937
- Drc1: Drc1<em2Mngx>/Drc1<em2Mngx> PMID:34169321; Drc1<em3Mngx>/Drc1<em3Mngx> PMID:34169321
- Drc7: Drc7<tm1.1Osb>/Drc7<tm1.1Osb> PMID:31961863
- Dspd: Dspd/Dspd<+> PMID:14695912
- Dynlt2a1: Dynlt2a1<tm1June>/Dynlt2a1<tm1June> PMID:19778998
- Egr4: Egr4<tm1Jmi>/Egr4<tm1Jmi> PMID:10529423
- Elovl2: Elovl2<tm1Jaco>/Elovl2<+> PMID:21106902
- Fabp9: Fabp9<tm1Vise>/Fabp9<tm1Vise> PMID:20920498
- Fam170a: Fam170a<em1Osb>/Fam170a<em1Osb> PMID:32588889
- Fbxo24: Fbxo24<em1Syu>/Fbxo24<em1Syu> PMID:38470475
- Fhl5: Fhl5<tm1Saco>/Fhl5<tm1Saco> PMID:15247423
- Fshr: Fshr<tm1Saco>/Fshr<tm1Saco> PMID:15973687
- Fsip1: Fsip1<em1Nali>/Fsip1<em1Nali> PMID:33901807
- Fyn: Fyn<tm1Sor>/Fyn<tm1Sor> PMID:21918125
- Galnt3: Galnt3<tm1Tok>/Galnt3<tm1Tok> PMID:23052838
- Garin1a: Garin1a<em1Osb>/Garin1a<em1Osb> PMID:34714330
- Garin1b: Garin1b<em1Osb>/Garin1b<em1Osb> PMID:34714330
- Garin2: Garin2<em1Osb>/Garin2<em1Osb> PMID:38935810
- Garin3: Garin3<em1Osb>/Garin3<em1Osb> PMID:38935810
- Garin4: Garin4<em1Osb>/Garin4<em1Osb> PMID:38935810
- Garin5a: Garin5a<em1Osb>/Garin5a<em1Osb> PMID:38935810
- Garin5b: Garin5b<em1Osb>/Garin5b<em1Osb> PMID:38935810
- Ggnbp1 (gametogenetin binding protein 1): Ggnbp1<em1Lchao>/Ggnbp1<em1Lchao> PMID:32139124
- Gmcl1: Gmcl1<tm1Nkn>/Gmcl1<tm1Nkn> PMID:12556490; Gmcl1<Gt(OST6847)Lex>/Gmcl1<Gt(OST6847)Lex> PMID:12556490
- Golga2: Golga2<tm1.2Baos>/Golga2<tm1.2Baos> PMID:28055014
- Golga3: Golga3<repro27>/Golga3<repro27> PMID:23495255; Golga3<Tg(06MGMT)T604Kccri>/Golga3<Tg(06MGMT)T604Kccri> PMID:9892724
- Gorasp2: Gorasp2<tm1.1Maal>/Gorasp2<tm1.1Maal> PMID:28617811
- Gpx4: Gpx4<tm3Marc>/Gpx4<tm3Marc> PMID:19417079; Gpx4<tm4Marc>/Gpx4<+> PMID:25922076
- Gsk3a: Gsk3a<tm1.2Svij>/Gsk3a<tm1.2Svij> PMID:25568307; Gsk3a<tm1.2Svij>/Gsk3a<+> PMID:25568307
- H1f7: H1f7<tm1Idvd>/H1f7<tm1Idvd> PMID:15710904
- Hipk4: Hipk4<tm1b(KOMP)Mbp>/Hipk4<tm1b(KOMP)Mbp> PMID:32163033
- Hmga2: Hmga2<em1Sson>/Hmga2<em1Sson> PMID:34878116
- Iftap: Iftap<tm1b(KOMP)Wtsi>/Iftap<tm1b(KOMP)Wtsi> PMID:30521625
- Iqcg: Iqcg<tm1a(EUCOMM)Wtsi>/Iqcg<tm1a(EUCOMM)Wtsi> PMID:24849454
- Iqch: Iqch<em2Alfon>/Iqch<em2Alfon> PMID:36975404
- Iqcn: Iqcn<em1Cya>/Iqcn<em1Cya> PMID:36321563
- Katnal2: Katnal2<m1Anu>/Katnal2<m1Anu> PMID:29136647; Katnal2<em1Zhlu>/Katnal2<em1Zhlu> PMID:34096614
- Kcng4: Kcng4<tm1(KOMP)Vlcg>/Kcng4<tm1(KOMP)Vlcg> PMID:27677211
- Kdm3a: Kdm3a<Gt(YHA186)Byg>/Kdm3a<Gt(YHA186)Byg> PMID:17943087
- Kmt2e (lysine (K)-specific methyltransferase 2E): Kmt2e<tm1Apa>/Kmt2e<tm1Apa> PMID:22069496
- Kpna2: Kpna2<em1Alfon>/Kpna2<em1Alfon> PMID:37456838
- Kpna4: Kpna4<tm1Maoka>/Kpna4<tm1Maoka> PMID:33058343
- Kpna6: Kpna6<tm1Bdr>/Kpna6<tm1Bdr> PMID:34473250
- Lcn8 (lipocalin 8): Lcn8<em1Jgao>/Lcn8<em1Jgao> PMID:33631677
- Lrguk: Lrguk<Kaos>/Lrguk<Kaos> PMID:25781171
- Lrrc46: Lrrc46<em1Cya>/Lrrc46<em1Cya> PMID:35955660
- Lztfl1 (leucine zipper transcription factor-like 1): Lztfl1<tm1e(KOMP)Wtsi>/Lztfl1<tm1e(KOMP)Wtsi> PMID:34023333
- Meig1: Meig1<tm1.2Zzha>/Meig1<tm1.2Zzha> PMID:19805151; Meig1<tm1Shpi>/Meig1<tm1Shpi> PMID:20004656
- Mfsd6l: Mfsd6l<em1Fzh>/Mfsd6l<em1Fzh> PMID:38909778
- Mkrn2: Mkrn2<tm1.1Bhj>/Mkrn2<tm1.1Bhj> PMID:28008940
- Mtmr14: Mtmr14<tm1Ckq>/Mtmr14<tm1Ckq> PMID:30412589
- Ncoa5: Ncoa5<tm1Hxia>/Ncoa5<+> PMID:31664153
- Nectin2: Nectin2<tm1Smu>/Nectin2<tm1Smu> PMID:12801998; Nectin2<tm1Vrr>/Nectin2<tm1Vrr> PMID:10733589
- Npc1: Npc1<m1N>/Npc1<m1N> PMID:16850391
- Oca2: Oca2<p-6H>/Oca2<p-6H> PMID:5565073; Oca2<p-25H>/Oca2<p-25H> PMID:5565073
- Orai1: Orai1<Gt(XL922)Byg>/Orai1<Gt(XL922)Byg> PMID:26969191
- Osbp2: Osbp2<tm1Arai>/Osbp2<tm1Arai> PMID:24245814
- Parp11: Parp11<tm1(KOMP)Vlcg>/Parp11<tm1(KOMP)Vlcg> PMID:25673562
- Pcsk4: Pcsk4<tm1Mbi>/Pcsk4<tm1Mbi> PMID:22357636
- Pdcl2: Pdcl2<em1Ncvc>/Pdcl2<em1Ncvc> PMID:36278277
- Pfn3: Pfn3<em1Hsc>/Pfn3<em1Hsc> PMID:34869336; Pfn3<em1Hsc>/Pfn3<+> PMID:34869336; Pfn3<em2Hsc>/Pfn3<em2Hsc> PMID:34869336; 3 more
- Pfn4: Pfn4<em1Hsc>/Pfn4<em1Hsc> PMID:35950913; Pfn4<em2Hsc>/Pfn4<em2Hsc> PMID:35950913
- Pms2: Pms2<tm1Lisk>/Pms2<tm1Lisk> PMID:20624957
- Poc1b: Poc1b<em1Xjzha>/Poc1b<em1Xjzha> PMID:37070736
- Ppp1cc: Ppp1cc<tm1Var>/Ppp1cc<tm1Var> PMID:12606345
- Prm2: Prm2<em1Hsc>/Prm2<em1Hsc> PMID:27833122; Prm2<em2Hsc>/Prm2<em2Hsc> PMID:27833122
- Prnd: Prnd<tm1Aag>/Prnd<tm1Aag> PMID:12110578
- Prss21: Prss21<tm1Anta>/Prss21<tm1Anta> PMID:19571264
- Prss55: Prss55<em1Huizh>/Prss55<em1Huizh> PMID:33417308
- Qki: Qki<qk-v>/Qki<qk-v> PMID:14757819
- Rapgef6: Rapgef6<tm1.1Tkat>/Rapgef6<tm1.1Tkat> PMID:24491570
- repro3: repro3/repro3 PMID:16920728
- repro50: repro50/repro50
- Rimbp3: Rimbp3<tm1Gxu>/Rimbp3<tm1Gxu> PMID:19091768
- Rimklb: Rimklb<em1Matak>/Rimklb<em1Matak> PMID:33633267
- Rnf133: Rnf133<em1Zuk>/Rnf133<em1Zuk> PMID:35831855
- Rsph1: Rsph1<tm1Htan>/Rsph1<tm1Htan> PMID:18453535
- Rsph6a: Rsph6a<em1Osb>/Rsph6a<em1Osb> PMID:30185526; Rsph6a<em2Osb>/Rsph6a<em2Osb> PMID:30185526
- Septin12: Septin12<tm1.1Plk>/Septin12<+> PMID:19359518
- Slc72a1: Mfsd14a<tm1Coll>/Mfsd14a<tm1Coll> PMID:27107036
- Spaca1: Spaca1<tm1.1Osb>/Spaca1<tm1.1Osb> PMID:22949614
- Spag17: Spag17<tm1b(KOMP)Wtsi>/Spag17<tm1b(KOMP)Wtsi> PMID:29690537
- Spag4: Spag4<tm1(KOMP)Mbp>/Spag4<tm1(KOMP)Mbp> PMID:26621829
- Spata16: Spata16<em2Osb>/Spata16<em2Osb> PMID:29065458
- Spata20: Spata20<Tn(pb-Act-RFP)1.1Zhu>/Spata20<Tn(pb-Act-RFP)1.1Zhu> PMID:29247744
- Spata46: Spata46<tm1Itl>/Spata46<tm1Itl> PMID:27488028
- Spatc1l: Spatc1l<em1Choc>/Spatc1l<+> PMID:30026308
- Spem1: Spem1<tm1Wyan>/Spem1<tm1Wyan> PMID:17426145
- Spem2: Spem2<em1Smoc>/Spem2<em1Smoc> PMID:38421455
- Ssmem1: Ssmem1<em1Osb>/Ssmem1<em1Osb> PMID:32301969
- Styxl1: Styxl1<em1Xjg>/Styxl1<em1Xjg> PMID:38168070; Styxl1<em2Xjg>/Styxl1<em2Xjg> PMID:38168070
- Sun5: Sun5<em1Wli>/Sun5<em1Wli> PMID:28945193
- Sypl1: Sypl1<tm1b(KOMP)Wtsi>/Sypl1<tm1b(KOMP)Wtsi> PMID:37607933
- t: t<w8>/t<w8> PMID:9674995
- Tbc1d20: Tbc1d20<bs>/Tbc1d20<bs> PMID:3955134
- Tdrp (testis development related protein): Tdrp<tm1Xwa>/Tdrp<tm1Xwa> PMID:27069551
- Tent5c: Tent5c<em1Adki>/Tent5c<em1Adki> PMID:38909026
- Teshl: Teshl<em1Choc>/Teshl<em1Choc> PMID:34108217
- Tex46: Tex46<em1Ncvc>/Tex46<em1Ncvc> PMID:38516277
- Tmc7: Tmc7<em1Zjl>/Tmc7<em1Zjl> PMID:39269275
- Tmem203: Tmem203<tm1.1Roml>/Tmem203<tm1.1Roml> PMID:25996873
- Tnp2: Tnp2<tm1Wen>/Tnp2<tm1Wen> PMID:11385107
- Trim41: Trim41<tm1Osb>/Trim41<tm1Osb> PMID:35648791
- Tsks: Tsks<em1Osb>/Tsks<em1Osb> PMID:36881620
- Tssk3: Tssk3<em1Amsa>/Tssk3<em1Amsa> PMID:34623009; Tssk3<em1Osb>/Tssk3<em1Osb> PMID:36306217
- Tssk6: Tssk6<tm1Grj>/Tssk6<tm1Grj> PMID:15870294
- Ube2b: Ube2b<tm1Jhjh>/Ube2b<tm1Jhjh> PMID:8797826
- Wdr62: Wdr62<tm3a(EUCOMM)Hmgu>/Wdr62<tm3a(EUCOMM)Hmgu> PMID:34059773
- Wfs1: Wfs1<tm1Koks>/Wfs1<tm1Koks> PMID:19664290
- Wipf3: Wipf3<tm1Tta>/Wipf3<tm1Tta> PMID:17573773
- Zdhhc19: Zdhhc19<em1Cya>/Zdhhc19<em1Cya> PMID:34445597; Zdhhc19<em1Mngx>/Zdhhc19<em1Mngx> PMID:34897408
- Zfp42: Zfp42<tm1.1Log>/Zfp42<tm1.1Log> PMID:21641340

Further genes annotated to more specific terms (103):
M1ap, Sox30, Neurl1a, Agfg1, Tmf1, Pla2g3, Zpbp, Fads2, Pmfbp1, Spata3, Tdrd5, Prss50, Ggnbp2, inft9, Sirt1, swm2, Akap9, Spata6, Nf1, Ttll1, Spmap2, Cadm1, Cep131, Dnah17, Henmt1,
Jam3, Tent5d, Actrt1, Sun3, inft4, Xpo4, repro16, Ct55, Vps54, Hook1, Izumo3, Gpx5, Ehd1, Gba2, repro24, Acrbp, Spesp1, Tnp1, Prss54, Fam209, Dpcd, Cyp19a1, Adgrg2, Rxrb, Taf4b,
Vps13b, Tysnd1, Setx, Actl9, repro47, repro21, Slc9a8, Gnrhr, Zfp628, AU040320, Styx, inft8, Ube2j1, Cstf2t, Nup210l, Ccdc136, Sec23ip, Hadh, Kcnj6, Pithd1, repro17, Best1, repro2, repro13, Sgms1,
repro49, Spast, repro20, Tbpl1, Galntl5, Cntln, Spag6l, Actl7a, Arrdc5, Smap2, Gopc, Ing2, Katnb1, repro28, repro15, repro10, Pick1, Rfx2, rsph, Dpy19l2, Ica1l, Ido1, repro26, Ccdc159, Cep70,
Ncoa2, Pafah1b1, Aspm
